Organism: Saccharomyces cerevisiae S288C
Source: Saccharomyces Genome Database phenotype annotations

Genes whose perturbation gives this phenotype (5):
- HAL5 (protein kinase HAL5): null, classical genetics, 1-ethyl-3-methylimidazolium chloride (30mM), reduced growth in the presence of EMIMCl PMID:36820393
- ILT1 (Ilt1p): null, classical genetics, 1-ethyl-3-methylimidazolium chloride (30mM), reduced growth in the presence of EMIMCl PMID:36820393
- SAT4 (serine/threonine protein kinase SAT4): null, classical genetics, 1-ethyl-3-methylimidazolium chloride (30mM), reduced growth in the presence of EMIMCl PMID:36820393
- SGE1 (Sge1p): null, classical genetics, 1-ethyl-3-methylimidazolium chloride (125mM), slower growth and a lower final density than wt PMID:36820393
- TRK1 (Trk1p): null, classical genetics, 1-ethyl-3-methylimidazolium chloride (30mM), reduced growth in the presence of EMIMCl PMID:36820393

Phenotype: ionic stress resistance: decreased (1-ethyl-3-methylimidazolium)
Parent terms: is a ionic stress resistance: decreased
